# tubulointerstitial nephritis

Organism: Mus musculus
Source: Mouse Genome Informatics, Mammalian Phenotype annotations of single-gene genotypes

diffuse or local inflammation and edema of the interstitial tissue of the kidney, including the renal tubules; usually secondary to drug sensitization, systemic infection, graft rejection, or autoimmune disease

Genes whose perturbation gives this phenotype (25):
- Agt (angiotensinogen): Agt<tm1Unc>/Agt<tm1Unc> PMID:7708716; Agt<tm1Afu>/Agt<tm1Afu> PMID:9507198
- Slc3a1 (solute carrier family 3, member 1): Slc3a1<pbl>/Slc3a1<pbl> PMID:12923163
- Uox (urate oxidase): Uox<tm1Bay>/Uox<tm1Bay> PMID:8290593
- Slc7a9 (solute carrier family 7 (cationic amino acid transporter, y+ system), member 9): Slc7a9<tm1Nune>/Slc7a9<tm1Nune> PMID:12915471
- Gdnf (glial cell line derived neurotrophic factor): Gdnf<tm1Lmgd>/Gdnf<+> PMID:12574104
- Alms1 (ALMS1, centrosome and basal body associated): Alms1<Gt(XH152)Byg>/Alms1<Gt(XH152)Byg> PMID:16000322
- Mocos (molybdenum cofactor sulfurase): Mocos<em2(IMPC)Ics>/Mocos<em2(IMPC)Ics> PMID:35372998
- Pdss2 (prenyl (solanesyl) diphosphate synthase, subunit 2): Pdss2<kd>/Pdss2<kd> PMID:23150520; Pdss2<kd>/Pdss2<kd> PMID:15200409
- Magi2 (membrane associated guanylate kinase, WW and PDZ domain containing 2): Magi2<tm1Key>/Magi2<tm1Key> PMID:25271328
- Cd151 (CD151 antigen): Cd151<tm1Nki>/Cd151<tm1Nki> PMID:17015618
- Smad3 (SMAD family member 3): Smad3<tm1Cxd>/Smad3<tm1Cxd> PMID:15253712
- Nfat5 (nuclear factor of activated T cells 5): Nfat5<tm1Rao>/Nfat5<tm1Rao> PMID:14983020
- Fan1 (FANCD2/FANCI-associated nuclease 1): Fan1<tm1a(KOMP)Wtsi>/Fan1<tm1a(KOMP)Wtsi> PMID:27026368
- Xdh (xanthine dehydrogenase): Xdh<tm1Fink>/Xdh<tm1Fink> PMID:19667249
- Ace (angiotensin I converting enzyme): Ace<tm1Mcf>/Ace<tm1Mcf> PMID:8598926
- Col4a4 (collagen, type IV, alpha 4): Col4a4<bwk>/Col4a4<bwk> PMID:24522496
- Tns1 (tensin 1): Tns1<tm1Efu>/Tns1<tm1Efu> PMID:9087448
- Upk1a (uroplakin 1A): Upk1a<em2Mgef>/Upk1a<em2Mgef> PMID:36042152
- Ptgs2 (prostaglandin-endoperoxide synthase 2): Ptgs2<tm1Unc>/Ptgs2<tm1Unc> PMID:8521477
- Mmut (methylmalonyl-Coenzyme A mutase): Mmut<tm1Cpv>/Mmut<tm1Cpv> PMID:19088183
- Trex1 (three prime repair exonuclease 1): Trex1<tm1.1Fwpe>/Trex1<tm1.1Fwpe> PMID:25848017
- Slc2a9 (solute carrier family 2 (facilitated glucose transporter), member 9): Slc2a9<tm1.2Thor>/Slc2a9<tm1.2Thor> PMID:19706426
- Arhgdia (Rho GDP dissociation inhibitor alpha): Arhgdia<tm1Ytk>/Arhgdia<tm1Ytk> PMID:10498891
- Htr3a (5-hydroxytryptamine (serotonin) receptor 3A): Htr3a<tm1Ckn>/Htr3a<tm1Ckn> PMID:15201326
- Col4a5 (collagen, type IV, alpha 5): Col4a5<tm1Yseg>/Y PMID:15153557

Identifier: MP:0011405
Synonyms: interstitial nephritis; interstitial tubular nephritis; tuberulointerstitial nephritis; tubulo-interstitial nephritis
Parent terms: is a kidney inflammation
